GO term: flight
Species: Drosophila melanogaster
Database: Gene Ontology annotations
Description: Self-propelled movement of an organism from one location to another through the air, usually by means of active wing movement.
Identifier: GO:0060361
Parent terms: is a locomotion
Aspect: biological process
Evidence codes: IMP mutant phenotype

Genes annotated directly (10):
- ball (ballchen): involved in, IMP PMID:26251439
- klar (klarsicht): involved in, IMP PMID:22927463
- lms (lateral muscles scarcer): involved in, IMP PMID:21179520
- mask (multiple ankyrin repeats single KH domain): involved in, IMP PMID:26251439
- Mhc (Myosin heavy chain): involved in, IMP PMID:17546092; IMP PMID:22496423
- Mlc2 (Myosin light chain 2): involved in, IMP PMID:21463587
- Msp300 (Muscle-specific protein 300 kDa): involved in, IMP PMID:22927463
- Neto (Neuropilin and tolloid-like): involved in, IMP PMID:22499592
- Pkcdelta (Protein kinase C delta): involved in, IMP PMID:32753389
- TpnC4 (Troponin C isoform 4): involved in, IMP PMID:27009801
